Organism: Homo sapiens
Source: miEAA, miRTarBase mature

microRNAs (1):
- hsa-miR-335-5p

microRNA set: AMELY
